Rrp6
Drosophila melanogaster, ChIP-Atlas target genes

Method: ChIP-seq peaks within 1 kb of the transcription start site, averaged over public experiments; at most 1,000 genes are listed

Genes ranked by mean peak score (999):
ORY, InR, CG12115, CG12057, MtnA, CG8500, CG14837, ctrip, Rho1, Vha55, Snx3, Tlk, mtd, Flo2, CG13192, ush, CG2924, TM4SF, CG8034, Jasper, CG15528, hoip, Pka-C1, rg, CG15465,
disco-r, Tmem131, ATPCL, E(Pc), CG43711, lectin-22C, Su(dx), Mst36Fa, CG31751, bab1, Snx27, Frq2, CG4622, Bre1, Sirup, Vha68-2, GstS1, CG34386, CG12730, cindr, Spag1, OtopLa, CG17764, SK, Meltrin,
Sema1a, TER94, Pp1-Y1, CG3548, ATPsynF, CG45545, CG42544, C3G, Abd-B, bchs, RpS23, insb, mamo, CG31493, RpL7, Ripalpha, CG43796, Ubc6, Cdk2, Ste12DOR, Cyp4g15, dgo, Prosbeta5, Tsp42Ee, Tsp42Ed,
Sh, CG11700, osa, His4:CG33909, His4:CG33905, His4:CG33903, His4:CG33901, His4:CG33889, His4:CG33887, His4:CG33885, His4:CG33883, His4:CG31611, His3:CG33866, His3:CG33863, His3:CG33860, His3:CG33857, His3:CG33854, His3:CG33851, His3:CG33848, His3:CG33845, His3:CG33842, His3:CG33839, His3:CG33836, His3:CG33833, His3:CG33815,
His3:CG33812, His3:CG33809, His3:CG33806, His3:CG33803, His3:CG31613, Pdk1, rdgA, Abl, RpL34b, CG8132, CG32264, jagn, Mbs, Diap1, Socs36E, CG17681, pr, neb, stg1, bbc, Rala, Tfb5, Rtnl1, CG31917, Ubi-p5E,
pkaap, crp, Clic, CG9287, TAF1C-like, MESK2, Uch-L5, Jarid2, sbm, Sirt2, CG4360, Ilk, Trmt112, lap, CG10055, eIF3a, aux, Men-b, CG6051, CG1074, sd, smog, CG9630, cos, Dhx15,
CG32119, CG2519, milt, CG12054, siz, CG9135, Hr39, CG31626, pHCl-1, CG31516, Mms19, Kat60, CG9175, Tmf, CG14435, Gbeta76C, CG8765, SREBP, RpL17, Gyc76C, CG42637, px, Sin3A, CG11362, ATPsynC,
pre-mod(mdg4)-O, pre-mod(mdg4)-N, pre-mod(mdg4)-AA, SNF4Agamma, CG6966, zip, uzip, Ccdc85, His3:CG33830, His3:CG33827, His3:CG33824, His3:CG33821, His3:CG33818, spirit, CG12065, Nedd4, Mcr, Bsg, snRNP-U1-C, gukh, Orai, CASK, trsn, Pef, CG7227,
CG4627, AQP, HIP-R, CG33090, dock, CG3862, tex, nmo, Pop4, Spt-I, GLaz, CG43798, Zip99C, CG34133, kibra, RanBPM, yem, Ctl2, CG3358, smg, CG5087, cnn, Golgin97, hppy, stwl,
RpL23A, stl, CycB, Srp14, EloB, fne, Dpit47, Adf1, CG31957, EcR, CG8414, CG32813, nudE, CG6707, CG46387, Gcat, shg, cpa, Smyd4-3, CG42788, lilli, NTPase, Zip48C, CG12236, RhoGEF3,
CG42340, CG3918, mRpL53, CG33155, AGO1, esc, tun, Ltn1, CG9300, CG9289, CG43255, Cont, Pym, Lasp, Dab, CG43954, CG3744, CG31381, CG11089, CG42671, roq, mip120, RpL22, Vps16A, TrpRS,
Eip63E, FAM21, CG11180, gro, Scm, Dh44, Atg14, heph, CG2003, ball, His2Av, Usp1, BTBD9, Atg8a, Tsp86D, SelR, norpA, mRpL33, CG30389, Cpr, CG10565, sowah, Usp32, Rab8, Pde8,
Sfmbt, CG5439, CG43925, Sulf1, Cep97, bs, His4:CG33899, His4:CG33897, His4:CG33895, His4:CG33893, His4:CG33891, Task6, Lar, app, Sos, CG16888, pnt, RpS11, Nlg4, Aps, Sar1, CG14448, sba, CG31141, sol,
ave, Rpn6, Roc2, Buffy, ND-B17, mad2, Bin1, Cyfip, Fkbp39, ovo, sra, Rpp20, COX6B, CG33932, CG18809, Cpes, CG5569, CG10038, Cul5, Bicra, Cisd2, Brd8, Galphai, fwd, Scp2,
CG15711, alphaTub84B, Tailor, Ppt2, mam, RN-tre, shv, crq, Lrch, CLIP-190, Nup44A, ACC, Stat92E, DPCoAC, CG5180, CG17746, mRpS16, imd, cg, Ptp10D, Dp1, CG14478, Galphaq, CG45086, OdsH,
TTLL4A, Ldsdh1, Snx16, CG4984, CG4975, Pglym78, CG11882, Sse, Ptp61F, 312, Galphao, CG12895, a6, pico, Nup205, CARPB, Map205, Septin4, Phm, Pask, Frl, CG13484, Sfp26Ad, Gpdh1, ast,
S, RpL23, CG13531, Tgi, CG31457, Abp1, omd, flfl, CG6621, CG31373, CG31278, CG5292, Cpr65Eb, ppk8, CG2790, CG12851, eIF4H1, Ythdc1, CG8230, CG34015, CG12010, Atpalpha, Roe1, Nadk1b, CG2017,
Rrp6, PAN2, CG5969, CG32428, AIMP1, qvr, csw, CG14326, CG14324, Usp47, DnaJ-1, bai, Ythdf, Drat, Cyt-b5, RpL41, NaCP60E, RpS21, CheA56a, CG30122, P5cr-2, CG5823, sim, Tpst, CG46311,
homer, Liprin-alpha, dpr19, Pez, Pep, CG33303, Eb1, RpL30, Taf1, D19B, CG43293, HSPC300, CG3163, klar, BORCS6, RpS4, ap, CG33332, CG33331, vsg, SH3PX1, wcy, wac, DIP2, CG4949,
spg, Apc, sdt, drongo, CCHa2, CG42749, RhoGAP71E, CG7656, msk, CG11964, Arp3, Amph, PolE1, Nadk2, Mtr4, nrv2, fry, dup, SRPK, CG43610, CG13506, mge, Tsp96F, SppL, slim,
Ttd14, Trc8, jar, bon, Pus1, CG33170, CG33169, CG16717, CPT2, CG43897, Spt, CG8243, Hydr2, sina, Cp190, CG4338, msl-2, ND-PDSW, Echs1, Tep4, zf30C, eIF2gamma, Tm1, Su(var)3-9, Set,
Pcif1, Wdr62, eIF2Bepsilon, Ocrl, tgo, Ubi-p63E, Spn88Eb, Mau2, ITP, velo, Sbds, Mapmodulin, l(2)34Fd, Rab14, cpo, Pi3K92E, Lrrk, ncd, ca, dod, bocks, GlcAT-S, CG8312, CG3104, mRpL15,
PDCD-5, MED10, Glo1, CtIP, CG13692, CG11885, twr, Rabex-5, Idh3b, CG17816, CG1307, CG11030, ArgRS-m, roh, eIF2Bdelta, RhoBTB, Ide, CG30414, Srrm1, jvl, fl(2)d, eff, DIP-gamma, Cpr11A, CG13339,
Srp54k, Gen, croc, kst, Ufl1, Drsl6, CG1943, CG34286, Nup50, CG8613, Asap, Capr, RpL11, en, Unc-76, Pax, NAT1, CG16903, CG13085, Alp12, Mfe2, CG12605, Ufd1, NaPi-III, cno,
tws, CG2991, SmD3, Oda, CG3308, yata, Sumo, ATPsyngamma, mys, fs(1)h, puml, TTLL12, CG9626, GC, Spn, Cph, CG42395, Nckx30C, Pif1, CG44044, CG31776, mib1, ACOX1, CG5885, CG4598,
LTV1, Iswi, CG33672, Mvk, nanos, CG11779, inv, RpS20, CG17271, Pak, mRpL48, pod1, raskol, NSD, CG12391, BOD1, rgr, br, Lnpk, Taf12, Ho, nudC, RhoGDI, CG9674, CG8004,
TMEM216, Rtf1, Ndf, Cks85A, cass, CG43438, CG4611, CG10674, inaE, smash, Kpc1, CG42542, CG2111, mRpL55, cdi, ATPsynD, grsm, Spc25, CG42613, CG34338, Rbfox1, CG9171, Xrp1, scra, Mpcp2,
CG43246, CG1360, Pak3, CG10405, dnc, Stacl, Ube4B, CG30472, Df31, CG31122, Prx2, sky, CG43739, Top2, Pitslre, CG4042, CG10026, stx, ras, Cad86C, arr, Myd88, Nf-YB, CG10462, Lk6,
CG4404, CG3014, janB, janA, Sry-beta, Sry-alpha, Boot, conv, Sps1, N, Hcf, caly, MEP-1, Hacl, Gug, CG6983, Lipt1, CG44242, CG42837, spir, cib, CG5721, oaf, Slh, Myo61F,
tefu, Hsc70-4, CG1227, Dtwd2, eEF2, alt, Snp, Clc, CG7655, CG6951, CG17233, CG13501, RpL3, CG6693, RpL18A, Nmda1, MESR4, AspRS, cic, Osbp, l(3)73Ah, hang, CG32163, AnxB11, hts,
egg, Lcp9, CalpA, CG3594, pnut, SCaMC, ImpL2, CG46460, Regnase-1, LSm7, Cerk, BuGZ, trx, Mip, Gp150, p47, Npc2a, Got2, CG43175, blw, CG42260, ssp3, Sec61alpha, Glys, Daxx,
wapl, eIF3d1, boca, Vps13, Su(var)2-HP2, Sec61beta, Rpe, RpLP0-like, CG34376, CG34288, 14-3-3zeta, Dd, CG1486, trc, CG32221, Tapdelta, lig, Or9a, Neb-cGP, CG17977, wmd, levy, Drsl1, CG7110, CG10859,
Corin, Cdep, CG1598, bel, put, His4r, Hrb87F, CG4502, B52, CG31248, glec, CG32767, Hsp83, CG14965, Sirt4, CG4119, CG3764, mRpL11, Sema2a, RhoGAP18B, HtrA2, Rop, Ras64B, Gapdh1, PolZ1,
THADA, Hers, CG11396, kri, S6k, CG7029, CG5902, CG13603, Lhr, CG9801, Nasp, CG17141, Bap55, tej, mRpL34, Eip93F, Dg, yps, wge, CG7692, Tsc1, GatB, CG8617, CG10600, wts,
dj-1beta, RpS27, Nup37, Cortactin, AnxB9, Not1, Nt5c, mbc, ckn, Nup98-96, CG15561, sli, ro, T48, puf, phtf, ash2, CG34026, CG18011, simj, cn, Hph, CanB2, Enoph, CG32939,
CG18542, eEF1alpha1, RpL14, Nelf-E, ND-51, MED19, CG7430, CG31637, CG14657, CG13994, CG11360, Atg13, nsl1, Acyp2, CG10561, UQCR-C1, CycC, MFS16, CG34203, Cipc, Lac, EDTP, Pex1, sigmar, l(2)dtl,
Zdhhc8, Rpn9, Hmgcr, Cbl, BCL7-like, mRF1, CG9426, scrib, skl, Zip88E, CG14864, Usp10, UbcE2H, lbe, fra, eIF4A, chic, kuk, Keap1, CG3420, pds5, eca, Mppe, CG13096, foi,
Ptx1, GstO1, CG6418, Blos4, Rab2, Mob4, Dis3, Rrp5, yrt, Uba1, ncm, betaCOP, Obp99b, msps, trbd, dmt, Pdrg1, Pal1, Mef2, alc, CG8788, CG44286, CG3631, SKIP, COX7AL2,
mthl14, E(bx), Rab26, Pc, gpp, S2P, Dmtn, CG43190, Hsc70-5, CG8531, nero, CG1910, Smyd5, Oga, kcc, Gclc, Nrg, Eaf, mago, Tmtc3, TAF1B, Invadolysin, Abcd3, mirr, RpS12,
Fancm, Adk2, vib, Vha16-1, Kdm5, alph, Tsp26A, CG31041, eIF4G2, Orc1, HDAC6, CG9114, CG33111, CG11737, flw, Scsalpha1, Psf3, Ire1, CG13046, Mrm2, Pss, Nubp2, Phs, CG31223
